Phenotype: resistance to chemicals: decreased (quinone)
Species: Candida albicans SC5314
Database: Candida Genome Database phenotype annotations
Parent terms: is a resistance to chemicals: decreased

Genes whose perturbation gives this phenotype (4):
- PST1 (Pst1p): null, homozygous diploid, classical genetics PMID:33468576
- PST2 (Pst2p): null, homozygous diploid, classical genetics PMID:33468576
- PST3 (flavodoxin-like fold family protein): null, homozygous diploid, classical genetics PMID:33468576
- YCP4 (flavodoxin-like fold family protein): null, homozygous diploid, classical genetics PMID:33468576
